Gene list: Congenital factor XIII deficiency ORPHA:331
Species: Homo sapiens
Database: Enrichr library Orphanet Augmented 2021
Set type: genes associated with a disease
Resource: http://www.orphadata.org/

Genes (102):
- ABCG8 (ATP binding cassette subfamily G member 8)
- ACSM5 (acyl-CoA synthetase medium chain family member 5)
- AFM (afamin)
- AGXT2 (alanine--glyoxylate aminotransferase 2)
- AIF1 (allograft inflammatory factor 1)
- AKR1C4 (aldo-keto reductase family 1 member C4)
- APCS (amyloid P component, serum)
- APOA2 (apolipoprotein A2)
- APOA5 (apolipoprotein A5)
- APOC3 (apolipoprotein C3)
- AQP9 (aquaporin 9)
- ARG1 (arginase 1)
- ASGR2 (asialoglycoprotein receptor 2)
- C1QA (complement C1q A chain)
- C1QB (complement C1q B chain)
- C1QC (complement C1q C chain)
- C2 (complement C2)
- C3P1 (complement 3 precursor pseudogene)
- C4BPA (complement component 4 binding protein alpha)
- C8A (complement C8 alpha chain)
- C8B (complement C8 beta chain)
- C9 (complement C9)
- CCND2P1 (cyclin D2 pseudogene 1)
- CD14 (CD14 molecule)
- CD163 (CD163 molecule)
- CD36 (CD36 molecule (CD36 blood group))
- CES1 (carboxylesterase 1)
- CFHR2 (complement factor H related 2)
- CFHR5 (complement factor H related 5)
- CLEC10A (C-type lectin domain containing 10A)
- CLEC1B (C-type lectin domain family 1 member B)
- CLEC4G (C-type lectin domain family 4 member G)
- CRP (C-reactive protein)
- CSF1R (colony stimulating factor 1 receptor)
- CXCR2P1 (C-X-C motif chemokine receptor 2 pseudogene 1)
- CYBB (cytochrome b-245 beta chain)
- DPYS (dihydropyrimidinase)
- F11 (coagulation factor XI)
- F13A1 (coagulation factor XIII A chain)
- F13B (coagulation factor XIII B chain)
- F5 (coagulation factor V)
- F9 (coagulation factor IX)
- FCER1G (Fc epsilon receptor Ig)
- FCGR2B (Fc gamma receptor IIb)
- FCGR3A (Fc gamma receptor IIIa)
- FCN2 (ficolin 2)
- FGL2 (fibrinogen like 2)
- FMO5 (flavin containing dimethylaniline monoxygenase 5)
- FOLR2 (folate receptor beta)
- G6PC1 (glucose-6-phosphatase catalytic subunit 1)
- GC (GC vitamin D binding protein)
- GGTA1P
- HAAO (3-hydroxyanthranilate 3,4-dioxygenase)
- HAL (histidine ammonia-lyase)
- HAO1 (hydroxyacid oxidase 1)
- HAO2 (hydroxyacid oxidase 2)
- HCK (HCK proto-oncogene, Src family tyrosine kinase)
- HK3 (hexokinase 3)
- HP (haptoglobin)
- ITIH1 (inter-alpha-trypsin inhibitor heavy chain 1)
- ITIH2 (inter-alpha-trypsin inhibitor heavy chain 2)
- ITIH3 (inter-alpha-trypsin inhibitor heavy chain 3)
- ITIH4 (inter-alpha-trypsin inhibitor heavy chain 4)
- KNG1 (kininogen 1)
- LILRB2 (leukocyte immunoglobulin like receptor B2)
- LILRB5 (leukocyte immunoglobulin like receptor B5)
- LIPC (lipase C, hepatic type)
- LYZ (lysozyme)
- MARCO (macrophage receptor with collagenous structure)
- MBL2 (mannose binding lectin 2)
- MNDA (myeloid cell nuclear differentiation antigen)
- MPEG1 (macrophage expressed 1)
- MRC1 (mannose receptor C-type 1)
- MS4A4A (membrane spanning 4-domains A4A)
- MS4A6A (membrane spanning 4-domains A6A)
- MS4A7 (membrane spanning 4-domains A7)
- ORM1 (orosomucoid 1)
- ORM2 (orosomucoid 2)
- OTC (ornithine transcarbamylase)
- OXER1 (oxoeicosanoid receptor 1)
- P2RY13 (purinergic receptor P2Y13)
- PIK3AP1 (phosphoinositide-3-kinase adaptor protein 1)
- PLG (plasminogen)
- RNASE6 (ribonuclease A family member 6)
- SERPINA1 (serpin family A member 1)
- SERPINA11 (serpin family A member 11)
- SERPINA7 (serpin family A member 7)
- SERPINC1 (serpin family C member 1)
- SIGLEC1 (sialic acid binding Ig like lectin 1)
- SLC17A1 (solute carrier family 17 member 1)
- SLC17A2 (solute carrier family 17 member 2)
- SLC17A3 (solute carrier family 17 member 3)
- SLC22A7 (solute carrier family 22 member 7)
- SLC25A47 (solute carrier family 25 member 47)
- STAB1 (stabilin 1)
- TMEM176A (transmembrane protein 176A)
- TMEM176B (transmembrane protein 176B)
- TYROBP (transmembrane immune signaling adaptor TYROBP)
- UGT2B10 (UDP glucuronosyltransferase family 2 member B10)
- UGT2B4 (UDP glucuronosyltransferase family 2 member B4)
- VNN1 (vanin 1)
- VSIG4 (V-set and immunoglobulin domain containing 4)
